PMC9545041-PCMR-35-517-s005.xlsx-WGCNA modules-Up Brown
Homo sapiens, Enrichr library Rummagene signatures

Study: PMC9545041
Set type: gene sets mined from supplementary tables of open-access papers
Resource: https://rummagene.com/

Labelled up (79):
PLEKHA5, SNX8, ZNF689, TULP4, EIF3D, ADSL, DYNC1LI2, SMS, IGF2R, YTHDF2, USP48, ARID1B, SOAT1, SHTN1, KLHL15, ATP5F1C, TRAF5, MSRB2, BFAR, DRG1, ZBTB33, DDI2, TYRO3, PITPNB, PAK4,
NEDD9, COQ3, FBXL4, NUDT17, ALDH9A1, DDTL, KIN, SNAPC5, ZBTB24, TMEM220, DUSP22, SRRD, ALX1, HACL2, DCPH1, SLC7A6, PARN, SNRPD3, ST13P4, NT5DC1, BRD1, RTN4IP1, AKIRIN1, FRRS1, COQ7,
B3GLCT, DDT, SLC7A6OS, SPAG9, ST13, UBE4B, SNX9, TFIP11, RANBP10, MTOR, GCNT2, RAB9A, PRMT7, ST13P5, SF3A1, SLC25A17, NRBF2, REPS1, TRIM33, ZCCHC14, NDUFAF4, XRCC6, SLC25A33, HDDC2, HSDL1,
NIPA2, ZBED4, KIF1B, SAMM50
